Set: ems
Species: Drosophila melanogaster
Database: FlyEnrichr library GO Biological Process 2018
Set type: genes annotated to a Gene Ontology biological process

Genes (13):
bark, barr, crb, grh, mew, mmy, pck, Rac1, Rac2, Ras85D, tkv, Vhl, wg
